# Erythrocytes, Spleen

Organism: Homo sapiens
Source: singleCellBase
Tissue: Spleen

Markers, PMID 32406872 (2):
HBB, HBA2

Papers: Identification of pathogenic TRAIL-expressing innate immune cells during HIV-1 infection in Humanized Mouse by scRNA-Seq
